Organism: Caenorhabditis elegans
Source: WormBase phenotype annotations

Genes whose perturbation gives this phenotype (20):
- C03H5.10 (ncRNA): (RNAi) WBPaper00004402
- asg-1 (putative ATP synthase subunit g 1, mitochondrial): (RNAi) WBPaper00004402
- rpl-23A.2 (Large ribosomal subunit protein uL23B): (RNAi) WBPaper00004402
- F25H2.4 (MPN domain-containing protein): (RNAi) WBPaper00004402
- hsp-6 (Heat shock protein hsp-6): (RNAi) WBPaper00028954
- tin-44 (putative mitochondrial import inner membrane translocase subunit tin-44): (RNAi) WBPaper00004402
- rpl-19 (Large ribosomal subunit protein eL19): (RNAi) WBPaper00004402
- fars-1 (phenylalanine--tRNA ligase): (RNAi) WBPaper00004402
- rps-26 (Small ribosomal subunit protein eS26): (RNAi) WBPaper00004402
- cdc-26 (Anaphase-promoting complex subunit CDC26): (RNAi) WBPaper00029199
- tlf-1 (TATA box-binding protein-like 1): (RNAi) WBPaper00004351; (RNAi) WBPaper00004352
- nuo-2 (NADH dehydrogenase): (RNAi) WBPaper00004402
- vha-10 (putative V-type proton ATPase subunit G): (RNAi) WBPaper00004402
- atp-1 (ATP synthase subunit alpha, mitochondrial): (RNAi) WBPaper00004402
- stip-1 (Septin and tuftelin-interacting protein 1 homolog;Tuftelin interacting protein N-terminal domain-containing protein): (RNAi) WBPaper00029100
- ncbp-1 (Nuclear cap-binding protein subunit 1): (RNAi) WBPaper00004402
- rps-20 (Small ribosomal subunit protein uS10): (RNAi) WBPaper00004402
- rps-7 (Small ribosomal subunit protein eS7): (RNAi) WBPaper00004402
- idha-1 (putative isocitrate dehydrogenase): (RNAi) WBPaper00004402
- K07A12.5 (MBD domain-containing protein;Pre-mRNA-splicing factor SLU7;Pre-mRNA-splicing factor SYF2): (RNAi) WBPaper00004402

Phenotype: embryonic terminal arrest variable emb
The developmental program does not continue past embryogenesis; stage of arrest is not consistent from animal to animal.
Identifier: WBPhenotype:0000051
Parent terms: is a terminal arrest variable; is a embryonic development variant
